Vldlr
Mus musculus, miEAA, miRTarBase mature

microRNAs (7):
mmu-miR-140-5p mmu-miR-149-5p mmu-miR-297a-5p mmu-miR-3067-5p mmu-miR-365-3p mmu-miR-590-3p mmu-miR-876-3p
